# presynaptic actin cytoskeleton organization

Organism: Homo sapiens
Source: Gene Ontology annotations
Aspect: biological process
Evidence codes: IDA direct assay; IEA electronic annotation; IMP mutant phenotype

A process that is carried out at the cellular level which results in the assembly, arrangement of constituent parts, or disassembly of cytoskeletal structures comprising actin filaments and their associated proteins in the presynaptic actin cytoskeleton.

Genes annotated directly (1):
- TLN2 (talin 2): involved in, IDA PMID:15479735; IMP PMID:15479735

Genes annotated directly: involved in, IEA (5):
- PFN2 (profilin 2)
- CAP2 (cyclase associated actin cytoskeleton regulatory protein 2)
- PCLO (piccolo presynaptic cytomatrix protein)
- DAAM1 (dishevelled associated activator of morphogenesis 1)
- PLS3 (plastin 3)

Identifier: GO:0099140
Parent terms: is a actin cytoskeleton organization; is a presynaptic cytoskeleton organization
